# PKCA/Prkca

Organism: Mus musculus
Source: PTMsigDB
Category: kinase substrate sites curated by PhosphoSitePlus

Substrates and sites (40):
- Akt1 (Akt serine/threonine kinase 1): S473
- Aqp4 (aquaporin 4): S180
- Ar (androgen receptor): S794
- Cd34 (CD34 antigen): S337; S343; S338; S371; S313
- Crem (cAMP responsive element modulator): S133
- Dlx3 (distal-less homeobox 3): S138
- Esr1 (estrogen receptor 1 (alpha)): S216
- Fscn1 (fascin actin-bundling protein 1): S39
- Fxyd1 (FXYD domain-containing ion transport regulator 1): S88
- G0YZM8: S204; T84; S83
- Gabrb3 (GABRB3, gamma-aminobutyric acid type A receptor subunit beta 3): S432; S433
- Gria1 (glutamate receptor, ionotropic, AMPA1 (alpha 1)): S849; T858
- Grm7 (glutamate receptor, metabotropic 7): S862
- Hspb1 (heat shock protein family B (small) member 1): S15; S86
- Jph2 (junctophilin 2): S165
- Klhl3 (kelch-like 3): S433
- Lmna (lamin A): S5; T416; S525; S652; T199; T480
- Lpcat2 (lysophosphatidylcholine acyltransferase 2): S34
- Nfe2l2 (nuclear factor, erythroid derived 2, like 2): S40
- Nherf1 (NHERF family PDZ scaffold protein 1): S77
- Nr2c1 (nuclear receptor subfamily 2, group C, member 1): S568; S461
- O70439: S125
- P23819: S880
- P45481: S436
- Pea15a (proliferation and apoptosis adaptor protein 15A): S104
- Pitpnb (phosphatidylinositol transfer protein, beta): S262; S165
- Ppp1r1a (protein phosphatase 1, regulatory inhibitor subunit 1A): S67
- Prkca (protein kinase C, alpha): S657; T497
- Prkcb (protein kinase C, beta): T500
- Prkd1 (protein kinase D1): S744
- Rho (rhodopsin): S338; S334
- Rxra (retinoid X receptor alpha): T167
- Shisa7 (shisa family member 7): S417; S317
- Sik1 (salt inducible kinase 1): S577
- Slc12a5 (solute carrier family 12, member 5): S940
- Snap25 (synaptosomal-associated protein 25): S187
- Tdg (thymine DNA glycosylase): S99; S96
- Tmpo (thymopoietin): S179
- Tnni3 (troponin I, cardiac 3): T144; S24; S45; S23; S43
- Vim (vimentin): S26; S7; S21; S10; S34; S51; S42; S25; S39; S66; S9
